Organism: Homo sapiens
Source: GenCC gene-disease validity submissions

Genes (1):
- TPM1 (tropomyosin 1): moderate (autosomal dominant, ClinGen) PMID:11273725 PMID:15249230; strong (autosomal dominant, Labcorp Genetics (formerly Invitae)) PMID:8205619 PMID:8327508

Disease: dilated cardiomyopathy 1Y
Identifier: MONDO:0012744
